Organism: Drosophila melanogaster
Source: FlyBase phenotype annotations (phenotypic class, or the anatomical structure affected)

Genes whose perturbation gives this phenotype (180):
- orion: orion<1> (pupal stage) PMID:33758182; orion<1> (adult stage) PMID:33758182
- Rab5: Rab5<2> (somatic clone, third instar larval stage) PMID:18758452
- mts (microtubule star): mts<k12502> (somatic clone) PMID:36452406
- spn-F: spn-F<2> (pupal stage) PMID:26540204
- Sin1: Sin1<e03756> (cell autonomous, somatic clone) PMID:19875983
- shot: shot<30> (dorsal, embryonic stage) PMID:10521399; shot<k03010> (dorsal, embryonic stage) PMID:10521399; shot<unspecified> (embryonic stage) PMID:19409984; 1 more
- chico: chico<1> (adult stage, somatic clone) PMID:32175842
- LpR1: LpR1<Df> (larval stage) PMID:33893307
- bdwf: bdwf<d05488> (larval stage) PMID:37047316
- l(3)2727: l(3)2727<unspecified> PMID:17164414
- sn: sn<3> (larval stage) PMID:35476974
- milt (milton): milt<92> (somatic clone) PMID:19855018
- chb: chb<464> (P-stage, somatic clone) PMID:35649352; chb<4> (larval stage, somatic clone) PMID:35649352; chb<3> (P-stage, somatic clone) PMID:35649352; 1 more
- ctp: ctp<G0153> (P-stage) PMID:26540204
- Mical: Mical<15256> PMID:19881505; Mical<KK102751> PMID:23197702
- Dcr-1: Dcr-1<LL06357> (somatic clone) PMID:19013069; Dcr-1<Q1147X> (somatic clone) PMID:19005053; Dcr-1<Q1948X> (somatic clone) PMID:19005053
- babos: babos<1> (third instar larval stage) PMID:21903815
- p120ctn: p120ctn<308> PMID:16003769
- robl: robl<Z> (somatic clone) PMID:12571111; robl<MB> (third instar larval stage) PMID:18758452
- cypress: cypress<42> (dorsal, embryonic stage) PMID:10521399
- esn: esn<KO6> (third instar larval stage) PMID:21937715
- Cdc42: Cdc42<4> (ectopic) PMID:12716918
- Pex16: Pex16<1> PMID:21826223
- Pc: Pc<15> (somatic clone) PMID:17437999; Pc<15> (somatic clone) PMID:16495309
- Mitofilin: Mitofilin<LL02849> (third instar larval stage) PMID:29456190
- Sar1: Sar1<11-3-63> (somatic clone, cell autonomous) PMID:17719548; Sar1<11-3-63> PMID:17719548
- stai: stai<SK7> (P-stage, somatic clone) PMID:34338441; stai<KO> (P-stage, somatic clone) PMID:34338441
- brm: brm<unspecified> PMID:16547170; brm<9573> PMID:17164414
- gammaTub23C: γTub23C<A15-2> (larval stage, conditional) PMID:22733771
- EloC: EloC<unspecified> PMID:16547170
- ct: ct<C145> (somatic clone) PMID:18093520
- saguaro: saguaro<50> (dorsal, embryonic stage) PMID:10521399
- kay: kay<2> PMID:18548486; kay<EY08232> PMID:18548486
- shrv: shrv<13> (dorsal, embryonic stage) PMID:10521399
- lwr: lwr<13> (somatic clone) PMID:22699913
- E(z) (Enhancer of zeste): E(z)<63> (somatic clone) PMID:17437999
- trc: trc<1> (cell autonomous, somatic clone, increased number) PMID:15479641; trc<unspecified> PMID:17164414
- Pink1: Pink1<5> (third instar larval stage) PMID:29456190
- tutl: tutl<23> PMID:19783736; tutl<23> (somatic clone) PMID:19783736
- bleb: bleb<2> (larval stage) PMID:16415365; bleb<1> (larval stage) PMID:16415365
- mir-124: mir-124<6> (larval stage) PMID:22347817; mir-124<7> (larval stage) PMID:22347817; mir-124<KO> PMID:25169673
- kn: kn<KN2> (somatic clone) PMID:18093520; kn<1> (somatic clone) PMID:18093520
- D: D<107> PMID:22648855; D<89> PMID:22648855
- Sumo: Sumo<ex77> PMID:22699913
- maf-S: maf-S<9-1> (P-stage, somatic clone) PMID:34348164; maf-S<8-3> (P-stage, somatic clone) PMID:34348164
- Atg1: Atg1<3> (somatic clone, third instar larval stage) PMID:21589871; Atg1<25> (third instar larval stage) PMID:21589871; Atg1<3> (adult stage, somatic clone) PMID:21589871
- kat-60L1 (katanin p60-like 1): kat-60L1<F1> (P-stage, somatic clone) PMID:34338441; kat-60L1<c01236> (pupal stage) PMID:19329489
- Lis-1: Lis-1<G10.14> (somatic clone) PMID:18758451; Lis-1<G10.14> (somatic clone) PMID:11056531
- egr: egr<1> (P-stage) PMID:39833565; egr<3> (P-stage) PMID:39833565
- ponderosa: ponderosa<33> (dorsal, embryonic stage) PMID:10521399
- Blos1: Blos1<ex65> (third instar larval stage) PMID:27927957
- Strip: Strip<dogi> (adult stage, somatic clone) PMID:26644129
- tsr: tsr<N121> (larval stage) PMID:35476974
- aspn: aspn<1> PMID:16415365
- camo: camo<1> PMID:16415365
- par-1: par-1<Δ-16> (pupal stage, somatic clone) PMID:28554895
- InR: InR<353> (adult stage, somatic clone) PMID:32175842; InR<273> (adult stage, somatic clone) PMID:32175842
- Dark: Dark<CD4> PMID:16980964
- lackluster: lackluster<1> (larval stage) PMID:16415365
- proj: proj<unspecified> PMID:16415365
- Tbcd: Tbcd<1> (adult stage, somatic clone) PMID:27666374
- Diap1: Diap1<6-3s> PMID:16880123
- ato: ato<w> (adult stage) PMID:24571981
- Ptp69D: Ptp69D<10363> PMID:17164414
- Girdin: Girdin<101> (P-stage) PMID:26058848
- path: path<Δ> (larval stage) PMID:26735916
- Svip (small VCP interacting protein): Svip<KO> (adult stage) PMID:33479240
- S6k: S6k<l-1> (somatic clone) PMID:19875983
- eff: eff<D73> PMID:16880123; eff<j2C8> PMID:16880123
- Tsc1: Tsc1<1A2> (adult stage, somatic clone) PMID:32175842; Tsc1<Q87X> (adult stage, somatic clone) PMID:32175842
- Atg8a: Atg8a<d4> (P-stage) PMID:38408233; Atg8a<KG07569> (P-stage) PMID:38408233; Atg8a<G116X> (P-stage) PMID:38408233
- robo1: robo1<UAS.Tag:HA,Tag:SS(wg)> PMID:18817767; robo1<1> PMID:18817767; robo1<1> (somatic clone) PMID:19771147
- Akt (Akt kinase): Akt<unspecified> (larval stage, somatic clone) PMID:19778508
- pros: pros<17> (dorsal, embryonic stage) PMID:10521399; pros<unspecified> PMID:17164414; pros<JO13> (dorsal, embryonic stage) PMID:10521399
- fs(1)h: fs(1)h<1112> (first instar larval stage, somatic clone) PMID:25184680; fs(1)h<1112> (somatic clone, third instar larval stage) PMID:25184680
- cnn: cnn<HK21> (pupal stage) PMID:30920370
- nAChRalpha6: nAChRα6<DAS1> (larval stage) PMID:34074746
- fra: fra<3> (somatic clone) PMID:19771147
- mace: mace<1> (larval stage) PMID:16415365
- GM130: GM130<Δ23> PMID:24835455
- Khc: Khc<k13314> PMID:18725959
- heca: heca<43> (cell autonomous, somatic clone) PMID:23197702; heca<43> PMID:23197702
- Atg5: Atg5<5cc5> (P-stage) PMID:38408233
- Rheb: Rheb<3M2> (adult stage, somatic clone) PMID:32175842
- pasha: pasha<LL03660> (somatic clone) PMID:19013069
- tym: tym<unspecified>
- dock: dock<04723> (embryonic stage) PMID:26460947
- mTor: mTor<ΔP> (somatic clone) PMID:19875983; mTor<LL04239> (somatic clone) PMID:22921367; mTor<ΔP> (somatic clone) PMID:22921367; 2 more
- tum: tum<14> (dorsal, embryonic stage) PMID:10521399
- limber: limber<35> (dorsal, embryonic stage) PMID:10521399
- rictor: rictor<Δ2> PMID:19875983; rictor<Δ2> (cell autonomous, somatic clone) PMID:19875983
- shrb: shrb<4> (cell autonomous, pupal stage, somatic clone) PMID:25676218; shrb<4> (dorsal, embryonic stage) PMID:10521399
- capt: capt<K304> (larval stage) PMID:16415365; capt<K304> (larval stage) PMID:18725959; capt<E636> (larval stage) PMID:18725959
- Atpalpha: Atpα<A576T> (larval stage) PMID:38767491; Atpα<P579T> (larval stage) PMID:38767491; Atpα<TTTF> (larval stage) PMID:38767491; 1 more
- l(3)9374: l(3)9374<9374> PMID:17164414
- Vps28: Vps28<B9> (cell autonomous, pupal stage, somatic clone) PMID:25676218
- Alg10: Alg10<wgd> (larval stage) PMID:39191750; Alg10<wgd> (P-stage) PMID:39191750
- usp: usp<2> (somatic clone) PMID:18616799
- l(3)3425: l(3)3425<unspecified> PMID:17164414
- wts: wts<x1> PMID:21596138
- Sema2b: Sema2b<f02042> (third instar larval stage) PMID:26853303
- l(3)8172: l(3)8172<8172> PMID:17164414
- Nmnat: Nmnat<Δ4790-2> PMID:21596138; Nmnat<Δ4790-2> (somatic clone) PMID:21596138
- Pten: Pten<MGH1> (cell autonomous, somatic clone) PMID:22759636; Pten<117> (adult stage, somatic clone) PMID:32175842
- polk: polk<1> (larval stage) PMID:16415365
- sli: sli<2> PMID:18817767
- velo: velo<LL05207> (somatic clone) PMID:22699913; velo<LL05209> (somatic clone) PMID:22699913; velo<e01260> (somatic clone) PMID:22699913
- Arpc1: Arpc1<Q25sd> (somatic clone, third instar larval stage) PMID:27927957
- Uba1: Uba1<s3484> (somatic clone) PMID:12818174
- sev: sev<4> (adult stage, somatic clone) PMID:32175842
- ss: ss<134> PMID:17015425; ss<D115.7> PMID:17015425; ss<D115.7> (somatic clone) PMID:17015425; 1 more
- Rab1: Rab1<11-4-72> PMID:17719548; Rab1<12-3-73> PMID:17719548
- esc: esc<21> (somatic clone) PMID:17437999; esc<21> (third instar larval stage) PMID:17437999
- ena: ena<210> (larval stage) PMID:35476974; ena<GC1> (somatic clone) PMID:16003769; ena<46> (somatic clone) PMID:16003769; 2 more
- Sox14: Sox14<Δ15> (somatic clone) PMID:19881505; Sox14<Δ13> PMID:19881505
- DIP-beta: DIP-β<1-95> (adult stage) PMID:31300277
- prel: prel<1> (somatic clone) PMID:19855018; prel<1> (third instar larval stage) PMID:28209644
- Dscam1: Dscam1<23> (somatic clone, cell autonomous) PMID:17482551; Dscam1<47> PMID:17482551
- cnc: cnc<VL110> (P-stage, somatic clone) PMID:34348164; cnc<1223> (P-stage, somatic clone) PMID:34348164; cnc<K6> (P-stage, somatic clone) PMID:34348164
- Patronin (patronin): Patronin<k07433> (pupal stage, somatic clone) PMID:30920370; Patronin<c9-c5> (larval stage, somatic clone) PMID:30920370; Patronin<c9-c5> (pupal stage, somatic clone) PMID:30920370
- caps: caps<C28fs> (somatic clone) PMID:19915565
- dally: dally<unspecified> PMID:17164414
- Nak: Nak<1> (larval stage) PMID:22017988; Nak<2> (larval stage, somatic clone) PMID:22017988; Nak<2> (larval stage) PMID:22017988
- IKKepsilon (I-kappaB kinase epsilon): IKKε<1> (pupal stage, somatic clone) PMID:19329489; IKKε<alice> (pupal stage, somatic clone) PMID:19329489
- norpA: norpA<P24> (third instar larval stage) PMID:21903815
- Ca-beta: Ca-β<48> (P-stage, somatic clone) PMID:23722427; Ca-β<10> (P-stage, somatic clone) PMID:23722427
- lola: lola<e76> (somatic clone, penetrance incomplete, expressivity incomplete, cell autonomous) PMID:17634136; lola<e76> (somatic clone) PMID:17634136; lola<5D2> (somatic clone) PMID:17634136
- Pak: Pak<6-2> (embryonic stage) PMID:26460947
- xit: xit<A> (P-stage) PMID:39191750
- Vap33: Vap33<Δ31> (adult stage, somatic clone) PMID:33548103
- AGO1: AGO1<jj472> PMID:25480915; AGO1<k08121> PMID:25480915
- drl: drl<unspecified> (somatic clone) PMID:25378162; drl<unspecified> PMID:25378162; drl<2> PMID:17934456
- Sec23: Sec23<8-2-55> PMID:17719548
- stan: stan<72> (dorsal, embryonic stage) PMID:10521399; stan<E45> (dorsal, embryonic stage) PMID:10521399; stan<E59> (dorsal, embryonic stage) PMID:10521399
- spas: spas<5.75> PMID:18093520
- Efa6: Efa6<12> (P-stage, somatic clone) PMID:34338441
- stum: stum<204> PMID:24626929
- fry: fry<1> (cell autonomous, somatic clone, increased number) PMID:15479641
- TBPH: TBPH<Q367X> (third instar larval stage) PMID:19781077; TBPH<Q367X> (cell autonomous, somatic clone, third instar larval stage) PMID:19781077
- Rho1: Rho1<72O> (larval stage, somatic clone) PMID:10719887
- Dhc64C (Dynein heavy chain 64C): Dhc64C<4-19> (somatic clone) PMID:11056531
- Adf1: Adf1<nal> PMID:23864680
- nudE: nudE<39A> (third instar larval stage) PMID:25908857
- PlexB: PlexB<KG00878> (third instar larval stage) PMID:26853303
- lent: lent<1> PMID:16415365; lent<1> (larval stage) PMID:16415365
- wgn: wgn<e00637> (P-stage) PMID:39833565
- Lkb1: Lkb1<4A4-2> (pupal stage, somatic clone) PMID:28554895; Lkb1<4B1-11> (pupal stage, somatic clone) PMID:28554895
- Dlic: Dlic<1157> (somatic clone) PMID:18758451
- Iswi: Iswi<2> (third instar larval stage) PMID:33980485
- Mi-2: Mi-2<j3D4> PMID:16547170
- unc-104: unc-104<bris> PMID:16415365
- wdb: wdb<14> (somatic clone) PMID:36452406
- trn: trn<28.4> (somatic clone) PMID:19915565
- Abl: Abl<4> (somatic clone) PMID:16003769
- gro: gro<unspecified> PMID:16547170
- Su(z)12: Su(z)12<5> PMID:17437999; Su(z)12<4> (somatic clone) PMID:17437999; Su(z)12<1> (somatic clone) PMID:17437999; 1 more
- ChAT: ChAT<l13> PMID:19771146
- Sema1a: Sema1a<k13702> (somatic clone) PMID:17254975
- Wnt5: Wnt5<unspecified> (adult stage) PMID:25378162; Wnt5<400> (adult stage) PMID:17934456; Wnt5<unspecified> (pupal stage) PMID:25378162
- Pka-C1: Pka-C1<B3> (somatic clone) PMID:25017992; Pka-C1<H2> (somatic clone) PMID:25017992; Pka-C1<αTub84B.cCa> PMID:25017992
- gcm: gcm<1> PMID:14624243
- SREBP: SREBP<189> (adult stage, somatic clone) PMID:32175842
- yew (yew): yew<41> (dorsal, embryonic stage) PMID:10521399; yew<21> (dorsal, embryonic stage) PMID:10521399
- E(bx): E(bx)<ry122> PMID:16547170
- Fign: Fign<SH1400> (larval stage) PMID:27411367
- Dysb: Dysb<e01028> (third instar larval stage) PMID:27927957
- nAChRalpha7 (nicotinic Acetylcholine Receptor alpha7): nAChRα7<unspecified> PMID:23293292
- raptor: raptor<del> (adult stage, somatic clone) PMID:32175842
- Klc (Kinesin light chain): Klc<8ex94> (somatic clone, third instar larval stage) PMID:21589871
- drpr (draper): drpr<indel> (larval stage) PMID:35058357; drpr<indel> (larval stage) PMID:39191750; drpr<indel> (P-stage) PMID:39191750; 2 more
- GLaz: GLaz<Δ2> (larval stage) PMID:33893307
- Toll-6: Toll-6<ex13> (somatic clone) PMID:25741726
- alphaTub84B: αTub84B<K40A> (larval stage) PMID:29122984
- Pi3K92E: Pi3K92E<A> (adult stage, somatic clone) PMID:32175842
- bum: bum<unspecified> PMID:17164414
- raw: raw<jj102> (somatic clone) PMID:25480915
- seq: seq<22> (embryonic stage, lateral) PMID:10521399; seq<22> (dorsal, embryonic stage) PMID:10521399
- Dronc: Dronc<ΔA8> PMID:16980964; Dronc<51> PMID:16880123; Dronc<I24> PMID:20445064; 1 more
- scnt: scnt<1> (larval stage) PMID:16415365
- Dcp-1: Dcp-1<Prev1> PMID:20445064

Further genes annotated to more specific terms (38):
- acj6 (abnormal chemosensory jump 6)
- AP-1-2beta (Adaptor Protein complex 1/2, beta subunit)
- AP-2alpha (Adaptor Protein complex 2, alpha subunit)
- AP-2mu (Adaptor Protein complex 2, mu subunit)
- Cby (Chibby)
- Cep89 (Centrosomal protein 89kDa)
- Cep97 (Centrosomal protein 97kDa)
- cv-c (crossveinless c)
- dgt5 (dim gamma-tubulin 5)
- dgt6 (dim gamma-tubulin 6)
- fd3F (forkhead domain 3F)
- Fmr1 (Fragile X messenger ribonucleoprotein 1)
- fne (found in neurons)
- FoxP (Forkhead box P)
- futsch (futsch)
- G9a (G9a)
- Grip71 (Grip71)
- Imp (IGF-II mRNA-binding protein)
- INPP5E (Inositol polyphosphate 5-phosphatase E)
- Kat60 (Katanin 60)
- mav (maverick)
- mora (morgana)
- nompB (no mechanoreceptor potential B)
- Nrg (Neuroglian)
- pnr (pannier)
- prd1 (pruning defect 1)
- rempA (reduced mechanoreceptor potential A)
- Ret (Ret oncogene)
- Rnb (R and B)
- Sec71 (Secretory 71)
- Sox15 (Sox box protein 15)
- Syx7 (Syntaxin 7)
- tilB (touch insensitive larva B)
- ttv (tout-velu)
- twy (twitchy)
- unc (uncoordinated)
- Yif1 (Yip1-interacting factor 1)
- Yip1d1 (Yip1 domain-containing 1)

Phenotype: dendrite
The region of a neuron receiving inputs from other neurons, typically a slender neurite, often branched. In insect neurons, this is often not a clear designation and often presynaptic sites co-extend with postsynaptic ones.
Identifier: FBbt:00005110
Parent terms: is a neurite
Child terms with annotated genes: dendritic tree (41); eo dendrite (1); multidendritic dendrite (1); scolopidial dendrite (11)
